Pancreas - Beta cells (cell type enriched in tissue)
Homo sapiens, Human Protein Atlas

Genes (167):
NR0B1, SYT14, GRM4, CELF3, PTGDR2, TUNAR, SYT13, CDH22, MAFA, LRRTM3, AC132217.2, SEPTIN3, RGS7, CACNG5, TMEM179, SNAP91, RAB3B, SH3GL2, UNC80, SIX3, CASR, BAIAP3, CDK5R2, CABP7, LRRC10B,
ANKRD34C, HEPACAM2, SLC17A6, SLC6A17, CNMD, DNAI1, SLC30A8, CAMK2B, EDN3, RIMS2, SYT7, C1QL1, PTPRN, ACTL6B, OXGR1, SHISAL2B, INSM1, SYT4, LINGO2, MRLN, NDRG4, LHFPL4, SSTR3, KCNJ6, INSYN1,
SCG3, TCERG1L, STX1A, BEST3, SLC4A8, ADGRA1, SYT16, KLHDC8A, FMN2, FFAR1, SLC35D3, CHST8, RIMBP2, MYT1, GAD2, KCNH2, NKX2-2, CNGA3, SNCB, SCRT1, VWA5B2, SNAP25, GNG4, DCX, OTOGL,
GLRA3, PLCH2, KCNA6, AKAIN1, KCNQ2, UCHL1, MARCHF4, INA, ABCC8, PPM1E, GCK, CFC1, SCG5, SYP, GLRA1, TMEM63C, G6PC2, SCRT2, GRIA2, CCDC92B, CNTN5, SSTR5, LRFN2, LGI3, DISP3,
LMNTD1, SST, VWDE, SEZ6L, FBXL16, RFX6, PAX6, UNC13A, ELAVL4, XKR7, GJD2, NKX6-3, NEUROD1, SVOP, CHRNB2, SLC4A10, RXRG, ADCYAP1, DUSP26, PCSK1N, KCNF1, ST18, ASB9, DACH2, HHATL,
KCNK16, HAPLN4, EIF4E1B, MAST1, SYT5, PPP1R1A, CPNE4, NMNAT2, RTBDN, TAGLN3, MCF2L2, GCGR, IAPP, PCSK1, TNR, UCN3, WSCD2, OPRD1, SPAG6, KNDC1, KCNB2, TMEM132D, MYT1L, PPP1R14C, RBP4,
TMEM196, NAT16, ROBO2, DPP6, SYNGR4, RASGRF1, PPP2R2C, STXBP5L, C22orf42, CIROZ, REEP2, TMPRSS6, INS, TRPM3, CPLX2, CNIH2, NOL4
